Drugs and their targets in the Therapeutic Target Database (DSigDB)
Organism: Homo sapiens
Each line gives the genes, then the name.

ligand of PPARG, PPARA; agonist of PPARG; drug s of PPARG, PPARA -> Pioglitazone
inhibitor of PPARG, PPARA -> Ragaglitazar
inhibitor of PPARG, PPARA -> CHEMBL549351
inhibitor of PPARG, PPARA -> Muraglitazar
inhibitor of PPARG, PPARA -> Tesaglitazar
inhibitor of PPARG, PPARA -> KRP-297
inhibitor of PPARG, PPARA -> (9Z,12E)-12-nitrooctadeca-9,12-dienoic acid
inhibitor of PPIA -> 7-Amino-4-methylcoumarin
inhibitor of PPIA -> (3R)-1-ACETYL-3-METHYLPIPERIDINE
inhibitor of PPIA -> CHEMBL202880
inhibitor of PPIA -> CHEMBL201718
inhibitor of PPIA -> Ethyl 1-piperidineglyoxylate
inhibitor of PPIA -> CHEMBL201394
drug s of PPIA, PPIB -> L-proline
inhibitor of PPP1CA -> Microcystin LR
inhibitor of PPP1CA -> cantharidin
inhibitor of PPP1CA -> Tautomycin
inhibitor of PPP1CA -> PALASONIN
inhibitor of PPP1CA -> cantharidic acid
inhibitor of PPP2R5A, PPP1CA -> Norcantharidin
inhibitor of PREP -> 1-HYDROXY-1-THIO-GLYCEROL
inhibitor of PREP -> 3-Mercapto-1,2-propanediol
inhibitor of PREP -> Z-Pro-prolinal
inhibitor of PREP -> Baicalin
inhibitor of PREP -> CHEMBL294803
inhibitor of PREP -> Suam-1221
inhibitor of PREP, SOD1 -> S-oxocysteine
inhibitor of PRKAR1A -> 1-(5-ISOQUINOLINESULFONYL)-2-METHYLPIPERAZINE
inhibitor of PRKAR1A, PRKAR2B -> CHEMBL263964
inhibitor of PRKAR1A, PRKAR2B -> CHEMBL438544
inhibitor of PRKAR1A, PRKAR2B -> AdoC(betaAsp)2AlaArg6
inhibitor of PRKAR1A, PRKAR2B -> AdoC(Aun)Arg6
inhibitor of PRKAR1A, PRKAR2B -> AdoCGlyArg6
inhibitor of PRKAR1A, PRKAR2B -> CHEMBL413173
inhibitor of PRKAR1A, PRKAR2B -> CHEMBL426336
inhibitor of PRKAR1A, PRKAR2B -> AdoC(GABA)Arg6
inhibitor of PRKAR1A, PRKAR2B -> AdoC(Aoc)Arg6
inhibitor of PRKAR1A, PRKAR2B -> cAMP
inhibitor of PRKAR1A, PRKAR2B -> AdoC(beta-Ala)Arg6
inhibitor of PRKAR1A, PRKAR2B -> AdoC(Ahx)Arg6
